Recurrent Hypoglycemia
Homo sapiens, Harmonizome dataset DisGeNET Gene-Phenotype Associations

Recurrent episodes of decreased concentration of glucose in the blood. (Human Phenotype Ontology, HP_0001988)

Link: https://www.disgenet.org/browser/0/1/0/C1846288
Set type: phenotype
Association: gene-phenotype associations curated from genetic association studies
Measurement: genetic association by data aggregation from genome-wide association and other genetic association studies

Genes (13):
- PPP1R15B (protein phosphatase 1 regulatory subunit 15B)
- MEN1 (menin 1)
- INSR (insulin receptor)
- GCK (glucokinase)
- MRAP (melanocortin 2 receptor accessory protein)
- STAT6 (signal transducer and activator of transcription 6)
- POLG (DNA polymerase gamma, catalytic subunit)
- NAB2 (NGFI-A binding protein 2)
- SLC22A5 (solute carrier family 22 member 5)
- PAK1 (p21 (RAC1) activated kinase 1)
- HMGCL (3-hydroxy-3-methylglutaryl-CoA lyase)
- NFKB2 (nuclear factor kappa B subunit 2)
- MC2R (melanocortin 2 receptor)
